# Diastrophic dysplasia

Organism: Homo sapiens
Source: Enrichr library Rare Diseases GeneRIF ARCHS4 Predictions
Set type: genes associated with a disease
Resource: https://www.ncbi.nlm.nih.gov/gene/about-generif

Genes (200):
ACVRL1, ADCY6, ADH1C, ADTRP, AHCYL2, AMN, ANKS4B, AOC1, APPL2, AQP8, ATP10B, ATP8B1, B3GALT5, B3GNT3, BCL2L15, BEST4, BTNL3, BTNL8, CA2, CA4, CA7, CAPN5, CCDC68, CDC42EP5, CDC50B,
CDH17, CDHR2, CDHR5, CDKN2B, CDX1, CDX2, CEACAM1, CEACAM5, CEACAM7, CES2, CES3, CGN, CHP2, CLCA1, CLCA4, CLDN23, CLDN7, CLDN8, CLRN3, CNNM4, COL9A3, CTD-2182N23.1, CTNND1, CYP4F12, DHRS11,
DSC2, DSG2, ENTPD5, ENTPD8, EPB41L4B, EPCAM, EPS8, EPS8L3, ERN2, ETHE1, FABP1, FAM3D, FBLIM1, FCGBP, FOXE1, FUT2, FUT3, FXYD3, GCNT3, GGT6, GNA11, GNE, GNG12, GOLM1, GPA33,
GPR15LG, GPX3, GUCA2A, GUCA2B, GUCY2C, HEPH, HHLA2, HNF4A, HPGD, HRCT1, HSD11B2, IGHA2, INAVA, INPP5J, INSL5, ISX, ITGA1, ITLN1, ITM2C, IYD, JCHAIN, KCNK3, KIF13B, KLF5, KRT20,
LGALS4, LIMA1, LRRC19, LYPD8, MALL, MAOA, MATN2, MEP1A, MISP, MLEC, MMP15, MOGAT2, MS4A12, MTMR11, MUC13, MXRA7, MYH14, MYO1A, MYO1D, MYO5B, NBL1, NEURL1B, NHERF4, NIPAL1, NOX1,
NR1I2, NR3C2, NXPE1, NXPE2, NXPE4, OLFM4, PARM1, PARVA, PAX8, PBLD, PCK1, PHGR1, PIGR, PLCD3, PLEKHG6, PLS1, POF1B, PPP1R14D, PRR15, PRR15L, PRSS8, PTPRH, RETNLB, RETSAT, RNF186,
RRBP1, SCARB2, SDCBP2, SELENBP1, SEMA5A, SHROOM3, SLC17A4, SLC26A2, SLC26A3, SLC35A3, SLC39A5, SLC4A4, SLC51B, SLC5A5, SLC9A2, SLC9A3, SMOC2, SMPDL3A, SPATS2L, ST14, ST6GALNAC1, STAP2, SUCLG2, TFCP2L1, TFF3,
TG, TINAG, TJP3, TM9SF3, TMEM236, TMEM238L, TMEM45B, TMEM54, TMIGD1, TMPRSS2, TPO, TRIM31, TRPM4, TRPM6, TSHR, TSPAN8, TTC22, UGT1A10, UGT2A3, UGT2B17, USH1C, VDR, VIL1, VSIG2, ZG16
